Signature: Breast_Moon08_20genes_C4
Species: Homo sapiens
Database: GeneSigDB
Description: Table 1. List of Genes Differentially Expressed in MCF10A  H-Ras MCF10A  and N-Ras MCF10A Cells by Microarray Analysis (Clusters 1-4); Genes up-regulated by H-Ras in MCF10A cells (Cluster 4) NOTE: Microarray analysis was done on MCF10A (10A)  H-Ras MCF10A (H)  and N-Ras MCF10A (N) cells. The most prominent top 20 genes in clusters 1 to 4 are listed. The ratios represent the expression level with respect to the pooled reference sample. (-) indicates decreased gene expression.
Tissue: Breast
Study organism: Human
Platform: Agilent_HumanGenome
Source paper: PMID 18922970, Table1d1

Genes (19):
- IL1R2 (interleukin 1 receptor type 2)
- S100A8 (S100 calcium binding protein A8)
- H2AC18 (H2A clustered histone 18)
- H2AJ (H2A.J histone)
- ZNF771 (zinc finger protein 771)
- CYP1B1 (cytochrome P450 family 1 subfamily B member 1)
- HMCN2 (hemicentin 2)
- ADAM8 (ADAM metallopeptidase domain 8)
- CSF3 (colony stimulating factor 3)
- DPM3 (dolichyl-phosphate mannosyltransferase subunit 3, regulatory)
- AL353715.1
- C3 (complement C3)
- SMOX (spermine oxidase)
- HSD17B2 (hydroxysteroid 17-beta dehydrogenase 2)
- ID1 (inhibitor of DNA binding 1)
- S100A9 (S100 calcium binding protein A9)
- PFKL (phosphofructokinase, liver type)
- COL12A1 (collagen type XII alpha 1 chain)
- COL6A1 (collagen type VI alpha 1 chain)
